PFOCR Pathway Figure Associations 2024
Organism: Homo sapiens
Source: Harmonizome
Sets of genes/proteins extracted from pathway figures in research publications using optical character recognition, updated for 2024

PMC3076058__F2: CCM2, CDC42, KRIT1, RHOA, SMURF1
  Recent insights into cerebral cavernous malformations: a complex jigsaw puzzle under construction (Pathway Figure Optical Character Recognition, )
PMC10933834__F9: ACP2, ACP3, PCCA
  Biosynthesis pathway and gene cluster of erythromycin (Pathway Figure Optical Character Recognition, )
PMC2989404__F1: GHR, GHRH, GHRHR, IGF2R, INS, SST
  Eighteen Insulin-like Growth Factor (IGF) pathway genes, circulating levels of IGF-1 and its binding protein (IGFBP-3), and risk of prostate and breast cancer (Pathway Figure Optical Character Recognition, )
PMC10963904__F3: CIT, MAL, TH, THRA
  Metabolic map of the l‐methionine synthesis pathway of E (Pathway Figure Optical Character Recognition, )
PMC11312688__F2: ACE2, ADAM17, KEAP1, SIRT1
  Radiation Induced Skin Fibrosis (RISF): Opportunity for Angiotensin II-Dependent Intervention (Pathway Figure Optical Character Recognition, )
PMC11068999__F2: APC, CTNNB1, RB1
  Wnt/Beta-catenin pathway (Pathway Figure Optical Character Recognition, )
PMC1829400__F5: CHRD, DCN, MYC, NOG
  TGFB signaling pathway (Pathway Figure Optical Character Recognition, )
PMC11343602__F8: STAT1, STAT3, TIGIT
  Schematic diagram illustrating the mechanism and intervention strategies of the IL-27/Blimp-1 axis in regulating Tim-3 expression on Tregs (Pathway Figure Optical Character Recognition, )
PMC10484658__F2: ATF4, ATF6, ICAM1, VCAM1, XBP1
  Schematic diagram of ERS in renal resident cells in LN (Pathway Figure Optical Character Recognition, )
PMC2948618__F3: ATM, ATR, CDC25A, CDC25B, CDC25C
  3rd US-EU Workshop Systems level understanding of DNA damage responses (Pathway Figure Optical Character Recognition, )
PMC2480606__F2: BAX, BCL3, CCND1, YY1
  NFKB pathway in skeletal muscles (Pathway Figure Optical Character Recognition, )
PMC10383966__F4: IRAK1, IRAK4, IRF3, IRF7, MYD88
  Pellino Proteins in Viral Immunity and Pathogenesis (Pathway Figure Optical Character Recognition, )
PMC2991541__F3: MMP1, TNF, UNK
  Redox-control of Matrix Metalloproteinase-1: A critical link between free radicals, matrix remodeling and degenerative disease. (Pathway Figure Optical Character Recognition, )
PMC2574814__F7: CTNNB1, NKD2
  Oxysterol-Induced Osteogenic Differentiation of Marrow Stromal Cells is Regulated by Dkk-1 Inhibitable and PI3-Kinase Mediated Signaling (Pathway Figure Optical Character Recognition, )
PMC2953617__F2: AHI1, ARL13B, CEP290, INPP5E, PCM1, SHH
  JS genes implicated in the Shh, Wnt, and PDGFA signaling pathway (Pathway Figure Optical Character Recognition, )
PMC10487929__F11: CCL2, CCL5, IL1B, IL6, PTGS2, TNF
  Downstream effect analysis of molecules downstream ACE2 and upstream of the NISP in the network connectivity pathway map of ACE2’s downstream effects of simulated SARS-CoV-2 infection on predicted activity of SNCA and PD (Pathway Figure Optical Character Recognition, )
PMC2666844__F6: EGFR, GRB2, TGFA
  Simplified schematic diagram of transforming growth factor-alpha/epidermal growth factor receptor signaling pathway (TGFA/EGFR) (Pathway Figure Optical Character Recognition, )
PMC2492871__F4: BNIP3, RRM2B, S100A4, SPINK1, TNFAIP2
  Networks top-ranked by Ingenuity Pathway analysis after knockdown of TP53 (A) and LSR1+TP53 (B) (Pathway Figure Optical Character Recognition, )
PMC11039990__F7: INA, NPR1, TF
  Genomic overview of INA-induced NPR1 targeting and transcriptional cascades in Arabidopsis (Pathway Figure Optical Character Recognition, )
PMC186326__F7: FGF18, FGFR1, FGFR2, FGFR3, IHH, SMO
  Model for Fgf18 regulation of long bone growth (Pathway Figure Optical Character Recognition, )
PMC11202552__F2: FAS, FOXO1, PDE3B, RAC1
  Simplified diagram of the insulin signaling pathway (Pathway Figure Optical Character Recognition, )
PMC11053014__F2: LATS1, LATS2, MST1, NF2, RHOA
  Molecular mechanism by which mechanical cues regulate YAP/TAZ (Pathway Figure Optical Character Recognition, )
PMC10728906__F4: CCL5, CX3CL1, MTOR, MYD88, NLRP3, TNF
  Inflammatory activation of astrocytes and microglia by Alpha-Syn and phenotypic switching between astrocytes and microglia (Pathway Figure Optical Character Recognition, )
PMC2293256__F4: MTAP, NADK, NNAT
  Reannotation processes (Pathway Figure Optical Character Recognition, )
PMC3159971__F2: EPO, EPOR, JAK2, SOCS3
  Mathematical model of dual negative feedback regulation of JAK2-STAT5 signaling (Pathway Figure Optical Character Recognition, )
PMC10037992__F4: MTOR, NEUROD1, PAX7, PDX1
  Fasting: From Physiology to Pathology (Pathway Figure Optical Character Recognition, )
PMC10605254__F4: LMO7, PDLIM1, PDLIM2, PDLIM4, PDLIM7
  PDLIMs and integrin signaling pathway (Pathway Figure Optical Character Recognition, )
PMC10745682__F2: ATF4, ATF6, EIF2A, IRS1, XBP1
  Potential association between the ER stress signaling pathway and obesity (Pathway Figure Optical Character Recognition, )
PMC3170087__F2: CD4, IFNG, TLR3
  dsRNA sensors and plasmacytoid dendritic cells in host defense and autoimmunity (Pathway Figure Optical Character Recognition, )
PMC3169181__F2: ATG12, ATG3, ATG5, CD4, MTOR, TLR7
  Crosstalk between host autophagy and viruses (Pathway Figure Optical Character Recognition, )
